Set: BL1355 (FUS)
Species: Homo sapiens
Database: Harmonizome dataset NURSA Protein Complexes
Set type: protein complex
Association: protein-protein complex associations by identification of protein in complex recovered using IP-MS
Measurement: protein complex by immuno-precipitation followed by mass spectrometry

Genes (174):
TAF6, DDX55, TUBA1B, TUBB4B, TANC1, HNRNPU, BLM, XRN2, NDRG1, GEMIN4, HCFC1, NONO, FUS, TOE1, RFC5, DSP, CLASP1, MARS1, HNRNPM, LMNA, U2SURP, RACGAP1, SNRPC, MAP2K7, RPLP0,
MOB1A, PBRM1, NOP58, NPM1, CNOT2, GEMIN5, BRIX1, HSPD1, RPS9, NUMA1, CKAP5, TARDBP, RPS13, CCT4, HSPB1, SNRPB2, HSP90AA1, KPNB1, RPS3, GTF2I, NUP93, TBL1XR1, RIC8A, HSPA1B, TOP2A,
RPL23A, PRPF31, RFC2, TUBB3, PUM1, SNRPA, SF3A2, TUBA4A, PRPF4, SYNCRIP, HNRNPA2B1, DDX5, XRCC6, SNRNP40, SMN1, QKI, PTBP1, RBMXL1, U2AF1, DDX17, TMPO, RBM14, HNRNPAB, RPL4, PRPF3,
RFC3, RPL7A, CDKN2AIP, ZNF326, RBM17, RPS8, HNRNPA3, U2AF2, ACTL6A, SRSF1, PLRG1, CPSF7, HNRNPUL1, RBM4, USP39, NCBP1, ILF2, PARP1, PCBP1, RPL19, CCNB1, RPL6, PCBP2, TUBA3E, CEP170,
RPL13, EIF4A3, HSPA9, ALYREF, PABPC1, HNRNPH2, ACTC1, HSPA5, TOP2B, SF3B2, SF3B3, RPL7, RPL24, CLASP2, RPS18, EEF1A1, HNRNPA1, HSPA8, RBM39, CHERP, HNRNPC, NUDT21, HNRNPD, DHX9, YBX1,
RBM10, KIF23, HNRNPH1, MRPS5, TUBB, HSP90AB1, RBM6, LUC7L, SF1, H1-10, EWSR1, RPS3A, DHX8, SNRPN, NELFA, HNRNPR, VIM, COPZ1, SF3B1, HP1BP3, PPP1R10, KIF22, EXOSC2, DDX46, EEF1A2,
HNRNPK, DDX20, TRIR, ILF3, RPL10, SNRNP70, DHX15, SF3A3, SF3A1, SFPQ, NOLC1, CDC5L, MATR3, TBL3, HSPA6, DDX21, PUF60, RRP12, DNM2, DDX3Y, DDX3X, TUBB6, SNRPA1, TAF15
